Transcription factor: ZNF560 (zinc finger protein 560)
Species: Homo sapiens
Database: ChEA3 tissue library, pancreas
Content: genes co-expressed with the factor in samples of this tissue

Co-expressed genes (300):
RPS3AP42, FAT3, PGAM1P9, CCDC141, AC012078.2, RELN, NTS, RP11-415I12.2, CNTN6, GLDC, UNC93A, CCND2, FLRT3, GJA1, ADAMTS9, TBX20, TRIM71, ARL5B, OTX2, MICOS10P4, GUCY1A2, H3C12, CDH6, NDUFB11P1, PLSCR5,
ADGRF2P, AKR1D1, RP11-643A5.1, LRRN4, H3C6, LRP2, SELENOP, HMGB1P38, MYL3, OR5E1P, ZFP42, RP11-106E7.1, PRTG, TET1, ZNF286A, NR6A1, HAO2, H3C8, CPN1, H1-5, SLC2A3, FBN2, FZD5, DPYSL3, FLRT2,
LIN28A, PLA2G12B, TRIM24, SKIL, TLN2, SPTBN1, COL4A6, TTN, ATP2B1, COL25A1, PLEKHA8, AL121578.5, CYP2C56P, GPR161, PCMTD1P2, TUBB3, UNC13C, LIN28B, GDF6, ITGAV, H2BC10, OR5P1P, CRLS1, PRSS35, H3C13,
PROKR1, ANGPTL3, ZNF48, ENAH, VCAN, CDH2, RPA2P1, MTTP, SYTL5, CGA, NCAPD2P1, APOA2, APOC1, ACVR2B, MSANTD3-TMEFF1, MRPL22P1, TBL1XR1, SPHKAP, CNTNAP4, SERPINH1, PROM1, H3C7, PCDH10, OR4K8P, MYH4,
RNF19BPY, IGF2BP1, CEMIP2, ZNF124, H2AC13, H3C15, H3C14, ADGRL3, PGM2L1, S1PR3, FREM2, TMEM144, RNF19BPX, HAPLN1, AMOT, ARHGAP42, PABPC4L, AK4, OR5P2, OR5P3, SOX4, TRBV30, PCDHB5, TEX101, ADAM3B,
FREM1, EGFLAM, SLIT3, OR4K7P, SMLR1, B3GALT1, H2AC7, KIF26B, TBL1Y, BMP10, FRAS1, FRMD6, MYL7, CAVIN4, GDF7, CCNJ, UBE2V1P3, APOB, SGO1P1, CHSY3, POMK, JAG1, ADAMTS19, XKRX, KCNH5,
N4BP2, DIPK2A, LRIG3, ACTC1, SOAT2, ENC1, APAF1, IPO5P1, H2BC13, CASTOR2, BTN1A1, ENTPD7, SP8, KDM5B, RPL17P19, IRGQ, FBN3, CTD-2265D6.2, SMARCAD1, NUDT4, OR4E1, HYCC1, AK4P1, SRY, SCN9A,
CBLN2, ADAM19, AGO1, SLC22A7, PTPRG, CRHBP, NMRK2, LL0XNC01-131B10.2, PXDN, MDM2, H2AC12, CLDN19, MYH10, NUAK1, SNX6P1, H4C11, LAPTM4B, DPY19L3, LAMA1, RP11-366M4.19, C5, SNCAIP, RP11-472F14.4, SALL4, RP11-277I20.3,
DPYS, PRSS23, ZNF730, DCAF12L2, YPEL4, ZNF850, ZNF260, GRIP1, CYMP, HIC2, RP11-62G11.1, ALDH6A1, F2, RP11-745H7.1, DCBLD1, EPHA6, RP11-366M4.14, IDH1, ABCA1, DCTN5, NAALAD2, PHACTR2, FSHR, AC011406.2, FAM151A,
TMEM215, MAGED4B, LRP6, FZD8, PRPS1P1, GASK1B, SLC2A7, PGA4, GVINP2, SESN3, PPP3CA, ADGRL2, HNF4A, FABP1, PLG, RP11-508N12.3, SERINC5, MMP16, FN1, CBS, H2BC8, TRIL, TP53INP1, PRICKLE1, GTF2IP4,
RP11-304C16.3, PCDHB2, P3H1, TLE1, DUSP21, AGL, SLC7A7, DSC2, ENO1P2, OR52W1, BMP2, CBX5, RP11-359E7.3, DCHS1, TF, RP11-404G16.2, LTBP1, SERPINC1, RP11-275A14.1, UBTD2, CSRP2, TTC6, TAL2, DOCK1, SLC30A10,
DBN1, APOA4, NRK, ZSCAN23, CDKN2B, ZNF84, CER1, RNF152, PBRM1, H3C4, RP11-430H12.2, ASCC3, ODC1, DNMT3A, PAPSS1, ANGPT2, ZNF816, GLUD1, F2RL1, INPP5F, IGDCC4, USP22, SULT1C3, ZNF702P, SYT10
